Organism: Rattus norvegicus
Source: Gene Ontology annotations
Aspect: biological process
Evidence codes: IMP mutant phenotype; ISO sequence orthology

Genes annotated directly (3):
- Hamp (hepcidin antimicrobial peptide): involved in, ISO
- Abcg2 (ATP binding cassette subfamily G member 2): involved in, IMP PMID:23333829
- Isx (intestine-specific homeobox): acts upstream of or within, ISO

Further genes annotated to more specific terms (2):
- Abcg8 (ATP binding cassette subfamily G member 8)
- Abcg5 (ATP binding cassette subfamily G member 5)

GO term: negative regulation of intestinal absorption
Any process that stops, prevents or reduces the frequency, rate or extent of intestinal absorption.
Identifier: GO:1904479
Synonyms: down regulation of intestinal absorption; down-regulation of intestinal absorption; downregulation of intestinal absorption
Parent terms: is a negative regulation of digestive system process; is a regulation of intestinal absorption
Regulates: negatively regulates intestinal absorption
Child terms with annotated genes: negative regulation of intestinal lipid absorption (2)
